Organism: Mus musculus
Source: Rat Genome Database disease ontology annotations
Evidence codes: IAGP association of genotype and phenotype; ISO sequence orthology

Genes annotated directly (2):
- Mfn2 (mitofusin 2): IAGP from MouseDO; ISO from OMIM; ISO from ClinVar PMID:10508514; 1 more
- Dhtkd1 (dehydrogenase E1 and transketolase domain containing 1): ISO from ClinVar PMID:23141294

Disease: Charcot-Marie-Tooth disease type 2A2A
A Charcot-Marie-Tooth disease type 2 that has material basis in heterozygous mutation in the MFN2 gene on chromosome 1p36.22.
Identifier: DOID:0110155
Synonyms: autosomal dominant axonal Charcot-Marie-Tooth disease type 2A2; autosomal dominant axonal Charcot-Marie-Tooth disease, type 2A2A; CMT2A2A
Parent terms: is a autosomal dominant disease; is a Charcot-Marie-Tooth Disease Type 2A2
